# neuron projection extension

Organism: Sus scrofa
Source: Gene Ontology annotations
Aspect: biological process
Evidence codes: IBA biological aspect of ancestor; IEA electronic annotation

Long distance growth of a single neuron projection involved in cellular development. A neuron projection is a prolongation or process extending from a nerve cell, e.g. an axon or dendrite.

Genes annotated directly (2):
- NRN1 (neuritin 1): involved in, IBA
- NRN1L (neuritin 1 like): involved in, IBA

Genes annotated directly: involved in, IEA (8):
FLRT3 CPNE1 IMPACT PRICKLE1 FLRT1 PLXNA3 TSC22D4 CTNNB1

Further genes annotated to more specific terms (22):
- C9orf72 (C9orf72-SMCR8 complex subunit)
- EDNRA (endothelin receptor type A)
- TMEM108 (transmembrane protein 108)
- SEMA5A (semaphorin 5A)
- USP9X (ubiquitin specific peptidase 9 X-linked)
- NRP1 (neuropilin 1)
- SEMA3F (semaphorin 3F)
- NRP2 (neuropilin 2)
- SSNA1 (SS nuclear autoantigen 1)
- CYFIP1 (cytoplasmic FMR1 interacting protein 1)
- ULK1 (unc-51 like autophagy activating kinase 1)
- SLIT1 (slit guidance ligand 1)
- EDN2 (endothelin 2)
- SLIT3 (slit guidance ligand 3)
- EDN1 (endothelin 1)
- SEMA5B (semaphorin 5B)
- CDKL3 (cyclin dependent kinase like 3)
- LLPH (LLP homolog, long-term synaptic facilitation factor)
- DCLK1 (doublecortin like kinase 1)
- A0A286ZKY5
- SLIT2 (slit guidance ligand 2)
- ULK2 (unc-51 like autophagy activating kinase 2)

Identifier: GO:1990138
Synonyms: neuron process extension; neuron protrusion extension; neuronal cell projection extension
Parent terms: is a developmental cell growth; is a developmental growth involved in morphogenesis; part of neuron projection morphogenesis
Child terms with annotated genes: axon extension (19); dendrite extension (3); sympathetic neuron projection extension (3)
